Factor: U2AF2 (U2 small nuclear RNA auxiliary factor 2) (part 2 of 2)
Species: Homo sapiens
Database: GTRD 20.06
Method: at least one ChIP-seq meta-cluster of the factor in the promoter, -1000 to +100 bp from the transcription start site

Bound genes, continued:
KCTD9, KDELR1, KDM1A, KDM1B, KDM3A, KDM4A, KDM4D, KDM5A, KDM5D, KDM6B, KDM8, KEAP1, KHDC4, KHDRBS3, KHNYN, KIAA0319L, KIAA0753, KIAA0825, KIAA1328, KIAA1614, KIAA1671, KIAA2013, KIF14, KIF18A, KIF20A,
KIF20B, KIF27, KIF3A, KIF3B, KIF9, KIFBP, KIFC1, KIFC3, KLF13, KLF6, KLHDC10, KLHDC9, KLHL12, KLHL18, KLHL20, KLHL22, KLHL31, KLLN, KLRG1, KMO, KMT2A, KMT2E, KMT5B, KMT5C, KNL1,
KNOP1, KNSTRN, KNTC1, KPNA3, KPNB1, KPNB1-DT, KPTN, KRABD5, KRR1, KRT18, KRT8, KRTCAP2, KRTDAP, KSR1, L3MBTL2, L3MBTL3, LAMA5, LAMB2, LAMP1, LAMTOR1, LAMTOR2, LAMTOR5, LAMTOR5-AS1, LARP4, LARS1,
LARS2, LASP1, LATS2, LBX2, LBX2-AS1, LCA5, LCAT, LCLAT1, LCMT1, LCORL, LDAH, LDHA, LDHD, LDLR, LEMD2, LEMD3, LENG1, LENG8, LENG8-AS1, LEPR, LEPROT, LGALS3BP, LHPP, LHX9, LIAS,
LIAT1, LIF-AS2, LIG4, LIMD1, LIMK2, LIMS1, LIMS2, LIN28B, LIN37, LIN54, LIN7C, LIN9, LINC00112, LINC00261, LINC00339, LINC00479, LINC00494, LINC00559, LINC00654, LINC00680, LINC00836, LINC01089, LINC01101, LINC01124, LINC01134,
LINC01140, LINC01229, LINC01273, LINC01275, LINC01348, LINC01431, LINC01483, LINC01572, LINC01623, LINC01635, LINC01770, LINC01778, LINC01843, LINC01844, LINC01902, LINC01970, LINC02068, LINC02128, LINC02244, LINC02280, LINC02288, LINC02444, LINC02453, LINC02461, LINC02851,
LINC02980, LINC02983, LINS1, LIPT1, LMAN2, LMAN2L, LMBR1, LMBRD2, LMCD1, LMLN, LMNA, LNC-LBCS, LNPEP, LNPK, LOC100130612, LOC100420990, LOC100422399, LOC100652758, LOC100996660, LOC101926907, LOC101928053, LOC101929408, LOC101929566, LOC102606466, LOC102723324,
LOC102724087, LOC105371083, LOC105371430, LOC105371789, LOC105372480, LOC105375523, LOC107984643, LOC107984851, LOC107984948, LOC107986277, LOC112267969, LOC122526780, LOC124900275, LOC124901355, LOC124902769, LOC124903031, LOC124903257, LOC124903629, LOC124904642, LOC124904795, LOC124904917, LOC127814295, LOC284788, LONP1, LONP2,
LPAR5, LPIN2, LPIN3, LPXN, LRBA, LRCH3, LRCH4, LRGUK, LRMDA, LRP1, LRP1-AS, LRP2, LRP3, LRP6, LRR1, LRRC1, LRRC23, LRRC27, LRRC37A5P, LRRC40, LRRC41, LRRC45, LRRC46, LRRC49, LRRC51,
LRRC56, LRRC61, LRRC71, LRRC74B, LRRC9, LRSAM1, LSM14B, LSM2, LSM5, LTA4H, LTAP1, LTB4R2, LTBP1, LTBP2, LTBR, LTV1, LUC7L2, LUC7L3, LYRM2, LYRM4, LYSMD4, LYST, LZIC, LZTFL1, LZTS2,
LZTS3, M6PR, MAD2L1BP, MAF, MAFA, MAFK, MAFTRR, MAGEF1, MAGI1, MAGI2-AS3, MAIP1, MAK16, MALAT1, MAML2, MAML3, MAN1A2, MAN1B1, MAN1B1-DT, MAN2C1, MANBAL, MAP1A, MAP1LC3B, MAP3K1, MAP3K10, MAP3K11,
MAP3K12, MAP3K14, MAP3K8, MAP4K4, MAP7D1, MAPDA, MAPK10, MAPK14, MAPK7, MAPK8IP3, MAPKBP1, MAPRE2, MAPRE3, MAPT, MARCHF2, MARCHF4, MARCHF8, MARK3, MASTL, MAT2A, MAT2B, MATCAP2, MAVS, MAX, MAZ,
MBD2, MBD4, MBD5, MBIP, MBLAC1, MBLAC2, MCAT, MCF2L, MCL1, MCM2, MCM3, MCM3AP, MCM5, MCM7, MCM9, MCMBP, MCTS2, MCUB, MDC1, MDGA1, MDH1, MDM2, MDM4, MDP1, ME2,
MEAF6, MED11, MED13, MED15, MED17, MED18, MED20, MED22, MED23, MED28, MED28-DT, MED29, MED31, MED4, MED8, MEF2A, MEIS1, MEIS2, MEMO1, MEPCE, MERTK, MET, METAP1D, METAP2, Metazoa_SRP,
METRN, METTL15, METTL16, METTL18, METTL21A, METTL22, METTL23, METTL2A, METTL2B, METTL3, METTL5, METTL8, METTL9, MEX3C, MFAP1, MFAP3, MFF, MFF-DT, MFN1, MFN2, MFSD1, MGA, MGAT1, MGAT2, MGAT5,
MIA3, MIB2, MICA, MICB, MICOS10, MICOS10-DT, MICOS13, MICU1, MICU2, MIDN, MIIP, MIMS1, MIMT1, MINCR, MIPEP, MIPEPP3, MIR100HG, MIR1276, MIR1289-1, MIR1302-3, MIR153-1, MIR1538, MIR1915, MIR1915HG, MIR193B,
MIR193BHG, MIR194-2HG, MIR3142HG, MIR3143, MIR3178, MIR3180-4, MIR3188, MIR3189, MIR320A, MIR3613, MIR378D2HG, MIR3913-1, MIR3928, MIR429, MIR4447, MIR4453HG, MIR4503, MIR4512, MIR4521, MIR4522, MIR4638, MIR4664, MIR4727, MIR4734, MIR4757,
MIR5091, MIR5188, MIR548AS, MIR5588, MIR5708, MIR618, MIR6781, MIR7-3, MIR7-3HG, MIR7854, MIS12, MIS18BP1, MISFA, MITD1, MKKS, MKLN1, MKRN3, MLEC, MLF1, MLF1-DT, MLF2, MLH1, MLLT10, MLLT6, MMACHC,
MMADHC, MMP11, MN1, MNAT1, MNMIP1, MNS1, MNT, MOB3A, MOB4, MOCS3, MOGAT3, MOK, MON1B, MORC2, MORN2, MORN3, MORN4, MOSPD3, MOV10, MPC2, MPG, MPHOSPH6, MPLKIP, MPND, MPV17,
MRE11, MRFAP1L1, MRM1, MRM3, MRNIP, MRNIP-DT, MRO, MROH1, MRPL1, MRPL10, MRPL15, MRPL17, MRPL18, MRPL19, MRPL21, MRPL3, MRPL30, MRPL33, MRPL36, MRPL37, MRPL39, MRPL40, MRPL44, MRPL45, MRPL46,
MRPL49, MRPL50, MRPL52, MRPL54, MRPL57P8, MRPL58, MRPS11, MRPS15, MRPS17, MRPS18B, MRPS18C, MRPS21, MRPS22, MRPS31, MRPS31P5, MRPS33, MRS2, MSANTD2, MSANTD2-AS1, MSH5, MSH5-SAPCD1, MSMO1, MSMP, MST1, MT-ATP6,
MT-CO3, MT-ND1, MT-ND2, MT-ND3, MT-ND4, MT-ND4L, MT-RNR1, MT-TF, MT-TG, MT-TI, MT-TL1, MT-TM, MT-TP, MT-TQ, MT-TR, MT1E, MT1JP, MT2A, MTA3, MTAP, MTARC2, MTCH1, MTDHP1, MTERF1, MTERF3,
MTERF4, MTF1, MTF2, MTFR1L, MTG2, MTHFD2L, MTHFR, MTHFSD, MTIF2, MTIF3, MTMR14, MTMR9LP, MTND5P11, MTO1, MTR, MTREX, MTRF1L, MTX1, MUC1, MUL1, MUS81, MUTYH, MVK, MVP, MXD1,
MXRA8, MYADM, MYC, MYCBP, MYG1, MYL6B, MYO19, MYO9A, MYO9B, MYOM3, MYPOP, MZF1, MZT2A, NAA20, NAA35, NAA38, NAA60, NAB2, NACA, NACAP5, NAGLU, NAGPA, NAGS, NAIF1, NAMPT,
NAMPT-AS1, NANP, NAP1L1, NAPA, NAPB, NAPEPLD, NARF, NARF-AS2, NARS1, NBN, NBPF1, NBR2, NCAPD3, NCBP1, NCBP2, NCBP2AS2, NCDN, NCKAP5L, NCOA3, NCOA5, NCOA7, NCOR1, NCOR2, NCR3LG1, NDRG4,
NDUFA11, NDUFA13, NDUFA2, NDUFA5, NDUFA9, NDUFAB1, NDUFAF1, NDUFAF2, NDUFAF5, NDUFB7, NDUFC1, NDUFS1, NDUFS2, NDUFS3, NDUFS7, NDUFS8, NEAT1, NECAB3, NECAP2, NECTIN2, NEDD4L, NEDD9, NEIL1, NEIL2, NEK10,
NEK11, NEK2, NEK2-DT, NEK4, NEK4P1, NEK7, NEK8, NELFCD, NEMF, NEMP1, NEPRO-AS1, NET1, NEU4, NEURL2, NEURL4, NEXN, NFAT5, NFATC2, NFATC2IP, NFATC3, NFATC4, NFE2, NFE2L2, NFE4, NFIA,
NFKB2, NFKBIL1, NFX1, NFXL1, NFYC, NGDN, NGEF, NGLY1, NHERF2, NHSL1, NIFK-AS1, NIPAL1, NIPSNAP2, NKAIN4, NKAPD1, NKD1, NKX2-2, NKX3-2, NLE1, NLGN1, NLK, NME1, NME1-NME2, NME2, NME7,
NME9, NMNAT1, NMT1, NOA1, NOAZFP, NOL10, NOL11, NOL3, NOL4, NOL4L, NOL7, NOL8, NOP14, NOP16, NOP53, NOP58, NOP9, NOPCHAP1, NORAD, NOSIP, NOTCH1, NOVA1, NOX5, NPAT, NPC2,
NPHP1, NPLOC4, NPM1, NPRL2, NQO1, NQO1-DT, NR1H3, NR2C1, NR2F2, NR3C1, NR3C2, NR4A2, NR6A1, NRAV, NRDC, NRIP1, NRL, NRSN2, NRSN2-AS1, NRTN, NSA2, NSFL1C, NSG2, NSL1, NSMCE1,
NSMCE1-DT, NSMCE2, NSRP1, NSUN3, NSUN4, NSUN5, NSUN6, NT5C2, NT5DC1, NTAN1, NTMT1, NUBP1, NUBPL, NUCB2, NUDC, NUDCD1, NUDCD2, NUDT2, NUDT21, NUDT3, NUDT6, NUF2, NUFIP2, NUMA1, NUP153,
NUP214, NUP37, NUP42, NUP43, NUP54, NUP62, NUP85, NUP88, NUP98, NUPR1, NUS1, NVL, NYAP1, OAS3, OASL, OAZ1, OAZ2, OBSL1, OCEL1, ODC1, ODF2, ODF2L, ODR4, OGFOD1, OGFOD2,
OGFR, OGFR-AS1, OGT, OLA1, OLMALINC, OPA1, OR13A1, OR2W1, OR5AP2, ORAI3, ORC1, ORC4, OSBPL11, OSBPL7, OSBPL8, OSBPL9, OSCP1, OSER1, OSER1-DT, OSGEP, OSGIN1, OST4, OTUB1, OTUD3, OVCA2,
OXLD1, OXNAD1, OXSM, P2RX4, P2RX5, P2RX6, P4HA1, PA2G4, PABPC1, PABPC4, PABPN1, PACRG, PACRGL, PAFAH1B1, PAFAH2, PAH, PAICS, PAIP1, PAIP2, PAK1IP1, PAK4, PALB2, PALM3, PANK1, PANK2,
PANK3, PAQR4, PARD6G-AS1, PARK7, PARN, PARP10, PARPBP, PATL1, PATL1-DT, PATZ1, PAX8-AS1, PAXBP1, PBK, PBRM1, PBX2, PBX3, PCBP1, PCBP1-AS1, PCBP2, PCCA, PCED1A, PCGF2, PCGF3-AS1, PCID2, PCLAF,
PCM1, PCMTD1, PCNA, PCNP, PCNX4, PCNX4-DT, PCSK1N, PCSK4, PCSK5, PCYT1A, PDCD11, PDCD2, PDCD6, PDCD6IP, PDCL3, PDE4A, PDE6D, PDE7B, PDGFRB, PDGFRL, PDHX, PDIA5, PDK2, PDP1, PDP2,
PDPR2P, PDSS2, PDZD9, PEAK1, PECR, PEG10, PEG3, PELATON, PEMT, PER1, PES1, PET100, PET117, PEX11A, PEX12, PEX13, PEX14, PEX16, PEX2, PFAS, PFDN4, PFDN5, PFKL, PFKM, PGAP2,
PGAP3, PGBD2, PGD, PGRMC2, PHACTR4, PHAF1, PHB1, PHB2, PHC1, PHC3, PHF12, PHF23, PHKB, PHLDA1, PHLDB1, PHOSPHO2, PHYHD1, PHYHIPL, PIBF1, PICK1, PIDD1, PIF1, PIGC, PIGF, PIGK,
PIGN, PIGO, PIGT, PIGU, PIGV, PIH1D2, PIK3CG, PIK3R1, PIK3R2, PIK3R3, PIN1, PINX1, PIP4K2B, PIP4P1, PIP5KL1, PIPOX, PISD, PKD1P6, PKIG, PKLR, PKM, PKNOX1, PKP4, PLA1A, PLA2G15,
PLA2G6, PLAA, PLCD1, PLCG1, PLD1, PLD3, PLEKHA8, PLEKHA8P1, PLEKHB1, PLEKHB2, PLEKHG2, PLEKHG4, PLEKHG5, PLEKHJ1, PLEKHM3, PLK4, PLPP3, PLPP6, PLRG1, PLSCR1, PLTP, PLXNB1, PMPCA, PMS2, PNISR,
PNN, PNO1, PNRC2, POC1A, POFUT2, POFUT3, POGLUT1, POGLUT3, POLD3, POLD4, POLDIP2, POLDIP3, POLE3, POLG, POLG-DT, POLG2, POLH, POLI, POLK, POLL, POLN, POLR1B, POLR1C, POLR1F, POLR1HASP,
POLR2B, POLR2C, POLR2D, POLR2G, POLR2J3-UPK3BL2, POLR2M, POLR3A, POLR3C, POLR3D, POLR3E, POLR3F, POLR3G, POLRMT, POMK, POMT1, POMT2, POP1, POR, POU2F1, PPAN, PPAN-P2RY11, PPARG, PPARGC1A, PPCDC, PPFIA2,
PPFIA3, PPFIBP1, PPIA, PPIB, PPID, PPIG, PPIL4, PPIL6, PPM1D, PPM1E, PPM1G, PPM1H, PPME1, PPP1CC, PPP1R10, PPP1R12A, PPP1R12B, PPP1R16A, PPP1R21, PPP1R37, PPP1R3C, PPP1R3E, PPP1R42, PPP1R8, PPP1R9A,
PPP2R1B, PPP2R3C, PPP2R5B, PPP2R5E, PPP3R1, PPP4C, PPP4R3A, PPP5D1P, PPP6R1, PPRC1, PPT1, PRAME, PRAME-AS, PRCC, PRDX1, PRDX2, PRDX5, PREPL, PRKAA1, PRKACA, PRKAG1, PRKAR1A, PRKCE, PRKCZ, PRKD3,
PRKD3-DT, PRKG1-AS1, PRKN, PRKRIP1, PRLR, PRMT3, PRMT5, PRMT5-DT, PRNT, PROCR, PRORP, PROSER3, PROX1, PROX1-AS1, PRPF18, PRPF31, PRPF38A, PRPF38B, PRPF40B, PRPF6, PRPF8, PRPH, PRPSAP1, PRR11P1, PRR12,
PRR14, PRR14L, PRR29, PRR3, PRR7, PRRC2A, PRRC2C, PRRG2, PRTG, PRXL2C, PSD, PSMA1, PSMA4, PSMA6, PSMB10, PSMB3, PSMB4, PSMB5, PSMC1P12, PSMC3IP, PSMC5, PSMD1, PSMD14, PSMD14-DT, PSMD4,
PSMD5, PSMD6, PSMD9, PSME1, PSME2, PSME3, PSME3IP1, PSME4, PSMF1, PSMG1, PSPH, PTBP1, PTBP2, PTCD1, PTDSS1, PTEN, PTGER4, PTGES2, PTGES2-DT, PTGES3L, PTGES3L-AARSD1, PTGR1, PTGR2, PTK6, PTP4A1,
PTPN1, PTPN11, PTPN13, PTPN4, PTPRA, PTPRG, PTPRH, PTRH1, PTRH2, PUM1, PUM2, PUS1, PUS10, PXT1, PYCR1, PYGL, PYM1, PYURF, PYY, QKI, QPCTL, QRICH1, QTRT1, QTRT2, R3HDM1,
R3HDML-AS1, RAB10, RAB11A, RAB11FIP2, RAB11FIP3, RAB14, RAB17, RAB17-DT, RAB18, RAB1A, RAB26, RAB2B, RAB36, RAB3GAP2, RAB40B, RAB42, RAB5A, RAB7A, RABEP2, RABGGTA, RABL3, RAC1, RAD1, RAD50, RAD51C,
RAD54L, RAD9A, RAE1, RALB, RALGAPA1, RANBP1, RANBP10, RANBP2, RANBP9, RAP1A, RAP2A, RAPH1, RARA, RARS1, RASAL2, RASAL2-AS1, RAVER1, RB1, RB1-DT, RBCK1, RBKS, RBL1, RBL2, RBM14, RBM14-RBM4,
RBM15, RBM15-AS1, RBM19, RBM22, RBM25, RBM26, RBM26-AS1, RBM28, RBM3, RBM34, RBM39, RBM4, RBM42, RBM47, RBM7, RBMS1, RBX1, RCAN1, RCC1, RCCD1, RCL1, RCOR1, RCOR3, RDH10-AS1, RECQL5,
REEP6, REL, REL-DT, RELCH, REPIN1, REPS1, RER1, RESF1, RETREG2, RETREG3, RETSAT, REV3L, REXO4, RFC2, RFC5, RFPL2, RFX1, RFX3, RFX4, RFXANK, RGMB, RGMB-AS1, RGS3, RGS5, RHBDD2,
RHBDD3, RHBDF1, RHEBL1, RHOB, RHOF, RHOQ, RHPN1, RHPN1-AS1, RIC8A, RIC8B, RIDA, RIGI, RIIAD1, RILP, RIN1, RING1, RINT1, RIOX1, RLF, RLIG1, RMDN1, RMI2, RMND1, RMP64, RN7SKP117,
RN7SKP175, RN7SKP207, RN7SL2, RN7SL3, RN7SL66P, RN7SL832P, RNA5SP146, RNA5SP283, RNA5SP351, RNASE4, RNASEH2C, RNASET2, RND2, RND3, RNF111, RNF115, RNF123, RNF138, RNF139, RNF139-DT, RNF14, RNF144B, RNF157-AS1, RNF168, RNF181,
RNF185, RNF187, RNF213-AS1, RNF31, RNF34, RNF41, RNF43, RNF5, RNF6, RNFT2, RNMT, RNPS1, RNU11, RNU2-58P, RNU2-63P, RNU4-2, RNU4ATAC, RNU6-1, RNU6-1043P, RNU6-1136P, RNU6-1261P, RNU6-179P, RNU6-287P, RNU6-430P, RNU6-636P,
RNU6-75P, RNU6-92P, RNU7-27P, RNVU1-15, RNVU1-6, RNY4, ROCK2, RORA, RORA-AS1, RP2, RPAIN, RPAP1, RPE, RPF2, RPGRIP1L, RPL10A, RPL11, RPL12, RPL12P6, RPL13, RPL13A, RPL13P5, RPL22, RPL22L1, RPL23,
RPL23A, RPL23AP79, RPL24, RPL26L1, RPL26L1-AS1, RPL27, RPL27A, RPL28, RPL30, RPL31, RPL32P27, RPL34, RPL34-DT, RPL35A, RPL35AP17, RPL36, RPL38, RPL4, RPL41, RPL5, RPL6, RPL7A, RPL9, RPLP1, RPLP2,
RPRD2, RPS10P11, RPS11, RPS12, RPS13, RPS15A, RPS16, RPS17P7, RPS18, RPS19, RPS20, RPS21, RPS21-DT, RPS25, RPS26, RPS28, RPS29, RPS3, RPS3A, RPS3AP37, RPS4X, RPS5, RPS6, RPS6KB1, RPS7,
RPS8, RPS8P6, RPS9, RPSA, RPTOR, RPUSD4, RRAGA, RRAGB, RRAGC, RRAGC-DT, RRBP1, RREB1, RRN3, RRP12, RRP15, RRS1, RRS1-DT, RSBN1L, RSF1, RSL1D1, RSPH1, RSPH1-DT, RSPH14, RSPH3, RSPO3,
RSRC2, RTBDN, RTEL1, RTF2, RTKN, RTL5, RTTN, RUFY1, RUFY2, RUNDC1, RUSF1, RUSF1-DT, RUVBL1, RWDD1, RWDD2B, RXFP4, RYR3, S100A6, S100PBP, S1PR4, SAC3D1, SACK1D, SACK1H, SAE1, SAMD10,
SAMD4B, SAP30, SAP30-DT, SAP30BP, SAR1A, SAR1B, SARAF, SART3, SASH1, SASS6, SAT1, SAT1-DT, SAT2, SATB2, SAV1, SAXO1, SAXO2, SC5D, SCAF11, SCAND3, SCAND3-AS1, SCARNA13, SCARNA16, SCARNA2, SCCPDH,
SCFD1, SCG2, SCLY, SCNN1B, SCNN1G, SCRN2, SDAD1P1, SDC2, SDCBP, SDCBP2-AS1, SDCCAG8, SDE2, SDF2, SDF2L1, SDHAF3, SDHAP2, SDHAP3, SDHC, SEC14L1, SEC23A, SEC23IP, SEC31A, SEC61A2, SELENOF, SELENOH,
SELENOM, SELENOP, SELL, SEMA4C, SENP1, SENP2, SENP8, SEPSECS, SEPTIN2, SEPTIN7, SEPTIN7-DT, SEPTIN8, SEPTIN9, SERBP1, SERP1, SERPINA1, SERPINB1, SERPINF1, SERPINF2, SERPINH1, SERTAD1, SERTAD2, SERTAD3, SET, SETD1A,
SETDB1, SETDB2, SF1, SF3A1, SF3A2, SF3A3, SF3B3, SF3B4, SF3B5, SF3B6, SFI1, SFMBT1, SFPQ, SFR1, SFT2D3, SFXN2, SFXN5, SGCE, SGF29, SGK3, SGMS1, SGO1, SGTA, SH2B1, SH2D6,
SH3BGRL2, SH3BGRL3, SH3BP1, SH3BP2, SH3BP4, SH3GL1, SHANK1, SHBG, SHCBP1, SHH, SHLD1, SHLD3, SHMT2, SHOC2, SHQ1, SIAH2, SIK3, SINHCAF, SIPA1L1, SIRAL1, SIRPA, SIRT6, SIVA1, SKAP2, SKIDA1,
SKP1, SKP2, SLC11A1, SLC12A5-AS1, SLC13A3, SLC13A5, SLC16A3, SLC18B1, SLC19A2, SLC1A5, SLC20A1, SLC20A2, SLC22A23, SLC22A31, SLC24A1, SLC25A10, SLC25A11, SLC25A12, SLC25A14, SLC25A16, SLC25A19, SLC25A21, SLC25A25, SLC25A26, SLC25A27,
SLC25A3, SLC25A32, SLC25A38, SLC25A40, SLC25A53, SLC26A11, SLC27A1, SLC27A5, SLC2A14, SLC2A4RG, SLC2A8, SLC30A6, SLC30A6-DT, SLC30A7, SLC33A2, SLC34A1, SLC35A2, SLC35A3, SLC35A5, SLC35B1, SLC35D1, SLC35D2, SLC35D4, SLC35E1, SLC35H1,
SLC37A3, SLC38A2, SLC38A4, SLC38A4-AS1, SLC39A10, SLC39A11, SLC39A3, SLC3A2, SLC43A1, SLC43A2, SLC44A1, SLC4A11, SLC4A1AP, SLC4A8, SLC4A8-AS1, SLC50A1, SLC5A2, SLC60A2, SLC60A2-DT, SLC66A1, SLC6A6, SLC7A7, SLC9A5, SLC9A8, SLC9B1,
SLCO4A1, SLCO4A1-AS1, SLF1, SLF2, SLIRP, SLMAP, SLTM, SLX4IP, SMAD2, SMARCA5, SMARCAD1, SMARCAD1-DT, SMARCAL1, SMARCC2, SMARCD1, SMARCD2, SMARCE1, SMC4, SMG1, SMG1P1, SMG1P3, SMG6, SMG7, SMG7-AS1, SMG8,
SMIM1, SMIM14, SMIM14-DT, SMIM15P2, SMIM19, SMIM20, SMIM29, SMIM5, SMIM7, SMKR1, SMNDC1, SMOX, SMPD2, SMPD4BP, SMPDL3A, SMYD5, SNAI1, SNAPC2, SNAPC3, SNAPC4, SNAPC5, SND1, SNF8, SNHG1, SNHG10,
SNHG11, SNHG12, SNHG19, SNHG20, SNHG25, SNHG26, SNHG32, SNHG33, SNHG5, SNHG7, SNN, SNORA13, SNORA16A, SNORA21, SNORA50C, SNORA57, SNORC, SNORD101, SNORD104, SNORD12C, SNORD15A, SNORD25, SNORD26, SNORD27, SNORD42B,
SNORD48, SNORD54, SNORD55, SNORD60, SNORD84, SNRNP200, SNRNP35, SNRNP40, SNRNP70, SNRPA, SNRPA1, SNRPA1-DT, SNRPB, SNRPB2, SNRPC, SNRPD1, SNRPD2, SNRPD3, SNRPE, SNRPF, SNRPF-DT, SNTB1, SNTB2, SNTG1, SNX1,
SNX10-AS1, SNX12, SNX14, SNX16, SNX17, SNX25, SNX29, SNX30, SNX30-DT, SNX4, SOCS1, SOCS2, SOCS4, SOCS7, SOD1, SOD2, SON, SORBS2, SOS1, SOX12, SOX13, SOX2-OT, SOX6, SP100, SP2,
SP3, SP5, SPAG16, SPAG4, SPAG5, SPAG7, SPAM1, SPAST, SPATA1, SPATA20, SPATA24, SPATA33, SPATA4, SPATA6, SPATA7, SPCS1, SPCS2, SPEF1, SPEF2, SPEN, SPG11, SPG21, SPHK1, SPICE1, SPNS1,
SPOCD1, SPOP, SPOPL, SPR, SPRED1, SPRED2, SPRY1, SPRY2, SPRY4, SPRYD4, SPTBN1, SQOR, SQSTM1, SRARP, SRC, SRCAP, SRCAP-AS1, SRCIN1, SRD5A3, SRD5A3-AS1, SREK1, SREK1IP1, SRFBP1, SRGAP3, SRP9,
SRPK2, SRPRA, SRPRB, SRRM1, SRRM2, SRRM5, SRRT, SRSF1, SRSF10, SRSF11, SRSF3, SRSF6, SRSF7, SRXN1, SS18, SS18L2, SSBP1, SSBP2, SSRP1, SSTR1, SSUH2, ST3GAL1, ST3GAL2, ST7L, STAG3L5P,
STAMBP, STARD10, STARD3NL, STAT1, STAT3, STAT5B, STAT6, STAU1, STC2, STEAP1, STIM1, STIM1-AS1, STK11IP, STK24, STK3, STK32C, STK33, STK35, STK4, STK4-DT, STMN3, STMP1, STN1, STOM, STOML2,
STOX1, STPG1, STRADA, STRBP, STRN, STT3A, STT3A-AS1, STT3B, STX16, STX16-NPEPL1, STX18, STX18-AS1, STX1A, STX1B, STX6, STXBP4, STXBP5, STXBP5-AS1, SUB1, SUCO, SUDS3, SUGCT, SUGP2, SUGT1, SUGT1-DT,
SULT1A1, SULT1A2, SUPT4H1, SUPT5H, SUPT6H, SUPT7L, SWI5, SWSAP1, SYBU, SYF2, SYMPK, SYNCRIP, SYNE1, SYNGAP1, SYNJ2, SYNRG, SYS1, SYS1-DBNDD2, SYT5, SYVN1, SZRD1, SZT2, TADA1, TADA2A, TADA2B,
TAF11, TAF13, TAF15, TAF1A, TAF1A-AS1, TAF1D, TAF4, TAF6, TAF7, TAF8, TAMALIN, TANK, TAPBPL, TARS2, TAT-AS1, TATDN1, TATDN3, TBC1D12, TBC1D13, TBC1D16, TBC1D19, TBC1D22A, TBC1D23, TBC1D32, TBC1D4,
TBC1D9B, TBCC, TBCEL, TBCK, TBKBP1, TBL3, TBX3, TCEA2, TCEANC2, TCERG1, TCF12, TCF19, TCF3, TCF7L2, TCFL5, TCHP, TCIRG1, TCP1, TCP11L1, TCTN1, TCTN2, TDG, TECPR2, TECR, TEFM,
TEKT1, TEN1, TEN1-CDK3, TENT2, TENT4A, TENT4B, TENT5C, TENT5C-DT, TET3, TEX10, TEX14, TEX2, TEX26, TEX26-AS1, TEX264, TEX9, TF, TFCP2, TFEB, TFIP11, TFIP11-DT, TFPI, TFPT, TGFB3, TGFBR3,
TGFBRAP1, TGIF1, TGIF2, THAP10, THAP4, THAP8, THAP9, THAP9-AS1, THBS3, THBS3-AS1, THEM4, THNSL1, THOC1, THOC5, THPO, THRAP3, THTPA, THUMPD1, THUMPD3, TIGD4, TIMELESS, TIMM10, TIMM22, TIMM29, TINF2,
TJAP1, TJP3, TK1, TLCD1, TLE1, TLE3, TLE4, TLK1, TM2D1, TM4SF19-AS1, TM9SF1, TM9SF2, TM9SF4, TMA16, TMA7, TMBIM1, TMBIM4, TMC4, TMED10, TMED5, TMED7, TMED7-TICAM2, TMEM101, TMEM107, TMEM116,
TMEM126A, TMEM126B, TMEM127, TMEM128, TMEM144, TMEM14A, TMEM150A, TMEM167B, TMEM167B-DT, TMEM169, TMEM170A, TMEM179B, TMEM18, TMEM184C, TMEM186, TMEM198, TMEM216, TMEM219, TMEM220, TMEM222, TMEM231, TMEM234, TMEM237, TMEM242, TMEM248,
TMEM272, TMEM33, TMEM38A, TMEM39A, TMEM39B, TMEM53, TMEM59, TMEM69, TMEM74B, TMEM87A, TMEM87B, TMEM8B, TMEM9, TMEM91, TMEM94, TMF1, TMPO, TMSB10, TMX2, TMX2-CTNND1, TMX4, TNFAIP1, TNFAIP3, TNFRSF10A-DT, TNFRSF10B,
TNFRSF1A, TNFRSF21, TNFRSF6B, TNIP1, TNIP2, TNKS2, TNKS2-DT, TNP2, TNPO1, TNPO2, TNPO3, TNRC6A, TNRC6C, TNS1, TNS2, TNS2-AS1, TOB1, TOB1-AS1, TOB2, TOE1, TOMM20, TOMM22, TOMM34, TOMM5, TOMM7,
TOP3B, TOR1A, TOR1AIP1, TOR2A, TOR3A, TOX4, TP53BP1, TP53I3, TP53RK, TP53TG1, TPD52, TPD52L2, TPGS1, TPI1P2, TPK1, TPM1, TPMT, TPP1, TPR, TPRA1, TPRG1L, TPRKB, TPTEP1, TRA2B, TRADD,
TRAF3IP2-AS1, TRAF7, TRAM1L1, TRAM2, TRAM2-AS1, TRAPPC13, TRAPPC2L, TRAPPC4, TRAPPC6A, TRAPPC6B, TRAPPC8, TRAPPC9, TRAV22, TRAV38-2DV8, TRCR1, TRDMT1, TRGV7, TRIAP1, TRIB1, TRIB3, TRIM23, TRIM25, TRIM27, TRIM33, TRIM36,
TRIM39, TRIM41, TRIM46, TRIM47, TRIM52, TRIP12, TRIP4, TRIR, TRIT1, TRMT11, TRMT112, TRMT13, TRMT2A, TRMT61A, TRNP1, TRPC4AP, TRUB1, TRUB2, TSC1, TSEN15, TSEN54, TSFM, TSGA10, TSKU, TSKU-AS1,
TSLIG2, TSLIG3B, TSNAXIP1, TSPAN10, TSPAN31, TSPOAP1, TSPOAP1-AS1, TSPYL4, TSR1, TSR2, TSSK6, TSTD2, TSTD3, TTBK1, TTC1, TTC14, TTC14-DT, TTC16, TTC21A, TTC21B, TTC23L, TTC28, TTC31, TTC32, TTC39A,
TTC8, TTF1, TTF2, TTI2, TTK, TTL, TTLL1, TTLL13, TTLL4, TTLL6, TTLL9, TTYH1, TUBA1C, TUBA3FP, TUBB, TUBB3, TUBB4B, TUBD1, TUBE1, TUBG1, TUBGCP3, TUBGCP4, TUFT1, TULP4, TUT1,
TUT7, TVP23B, TWSG1, TXN2, TXNDC11, TXNDC12, TXNDC15, TXNDC17, TXNDC9, TXNL1, TXNL4B, TXNRD1, TYRO3, TYW5, U2AF2, U2SURP, U2SURP-AS1, UBA5, UBA52, UBAP2, UBAP2L, UBB, UBC, UBE2A, UBE2B,
UBE2D3, UBE2F, UBE2F-SCLY, UBE2H, UBE2L3, UBE2O, UBE2Q1, UBE2R2, UBE2V1, UBE2V1P4, UBE2Z, UBE3B, UBE4A, UBE4B, UBFD1, UBL3, UBL5, UBQLN1, UBQLN1-AS1, UBQLN4, UBR1, UBR7, UBTF, UBXN1, UBXN6,
UBXN7, UCKL1, UEVLD, UFL1, UFSP1, UFSP2, UGCG, UGDH, UGDH-AS1, UGP2, UHMK1, UIMC1, UNC45A, UNC79, UNC80, UNK, UNKL, UNKL-AS1, UPP1, UQCC2, UQCC6, UQCRB, UQCRB-AS1, UQCRC2, UQCRH,
UQCRQ, URGCP, UROD, USHBP1, USP10, USP2, USP2-AS1, USP30, USP31, USP33, USP34, USP35, USP36, USP37, USP39, USP4, USP40, USP42, USP45, USP48, USP49, USP53, USP54, USPL1, UTP11,
UTP20, UVRAG, UXT, VAC14, VAMP4, VARS1, VARS2, VAX2, VCF2, VCPIP1, VEGFA, VEZF1, VEZT, VGLL4, VIL1, VMA12, VMA22, VMAC, VMP1, VPS11, VPS13B, VPS13B-DT, VPS13C, VPS16, VPS25,
VPS26A, VPS33A, VPS35L, VPS41, VPS45, VPS4B, VPS51, VPS53, VPS72, VPS9D1, VRK3, VSNL1, VTA1, VTI1A, VTI1B, VTRNA1-2, VWA1, VWA8, VWA8-AS1, WAPL-DT, WASHC2A, WASHC2C, WASHC2FP, WASHC5, WDCP,
WDFY1, WDFY3, WDFY3-AS2, WDHD1, WDPCP, WDR1, WDR11, WDR11-DT, WDR24, WDR31, WDR35, WDR35-DT, WDR36, WDR41, WDR54, WDR55, WDR5B, WDR6, WDR62, WDR7, WDR70, WDR73, WDR74, WDR90, WDR93,
WDSUB1, WDTC1, WEE1, WEE2-AS1, WFDC3, WFIKKN1, WHR1, WHRN, WIPF2, WIPI1, WIZ, WNK1, WRN, WRNIP1, WSB1, WTAP, WWC2, WWP2, WWTR1, WWTR1-AS1, XAB2, XPC, XPO1, XPO6, XPO7,
XRCC5, XRN1, XRN2, XRRA1, XXYLT1, XYLB, YAE1, YAE1-DT, YAP1, YAP1-DT, YARS1, YBEY, YBX2, YIF1A, YIPF2, YIPF3, YJU2, YJU2B, YKT6, YME1L1, YPEL3, YPEL3-DT, YTHDC1, YTHDF2, YWHAB,
YWHAG, YWHAQ, YWHAZ, Y_RNA, Z94721.1, Z98752.4, Z99572.1, ZACN, ZAR1L, ZBBX, ZBED11, ZBED6, ZBTB17, ZBTB26, ZBTB35, ZBTB37, ZBTB4, ZBTB45, ZBTB5, ZBTB7B, ZC3H10, ZC3H11A, ZC3H12D, ZC3H15, ZC3H3,
ZC3H4, ZC3H6, ZC3H7A, ZC3HAV1, ZC3HC1, ZCCHC10, ZCCHC17, ZCCHC4, ZCWPW1, ZCWPW2, ZDHHC1, ZDHHC11, ZDHHC14, ZDHHC6, ZDHHC8, ZEB2, ZEB2-AS1, ZER1, ZFAND2B, ZFAND4, ZFAS1, ZFAT, ZFHX3-AS1, ZFP30, ZFP36L1,
ZFP37, ZFP57, ZFP64, ZFP91, ZFPM1, ZFYVE1, ZFYVE26, ZIM2, ZKSCAN1, ZKSCAN2, ZKSCAN5, ZKSCAN8, ZMAT2, ZMPSTE24, ZMYM5, ZMYM6, ZNF101, ZNF114, ZNF133, ZNF134, ZNF14, ZNF140, ZNF142, ZNF143, ZNF143-AS1,
ZNF146, ZNF148, ZNF155, ZNF165, ZNF17, ZNF181, ZNF184, ZNF19, ZNF195, ZNF2, ZNF20, ZNF202, ZNF212, ZNF227, ZNF23, ZNF234, ZNF24, ZNF253, ZNF26, ZNF263, ZNF264, ZNF268, ZNF271P, ZNF276, ZNF28,
ZNF280B, ZNF280D, ZNF292, ZNF317, ZNF318, ZNF321P, ZNF324, ZNF324B, ZNF326, ZNF335, ZNF337, ZNF337-AS1, ZNF341-AS1, ZNF345, ZNF346, ZNF350, ZNF362, ZNF384, ZNF385A, ZNF391, ZNF396, ZNF408, ZNF432, ZNF444, ZNF451,
ZNF460, ZNF48, ZNF484, ZNF490, ZNF497, ZNF501, ZNF512, ZNF512B, ZNF514, ZNF524, ZNF527, ZNF528, ZNF528-AS1, ZNF529, ZNF529-AS1, ZNF544, ZNF552, ZNF554, ZNF555, ZNF561, ZNF561-AS1, ZNF565, ZNF567, ZNF569, ZNF570,
ZNF576, ZNF580, ZNF581, ZNF584, ZNF585A, ZNF599, ZNF606, ZNF606-AS1, ZNF608, ZNF609, ZNF614, ZNF615, ZNF616, ZNF619, ZNF620, ZNF622, ZNF623, ZNF627, ZNF629, ZNF638, ZNF639, ZNF644, ZNF646, ZNF649, ZNF652,
ZNF66, ZNF668, ZNF669, ZNF680, ZNF692, ZNF692-DT, ZNF710, ZNF713, ZNF721, ZNF736, ZNF74, ZNF76, ZNF767P, ZNF775, ZNF775-AS1, ZNF781, ZNF789, ZNF79, ZNF790, ZNF791, ZNF805, ZNF808, ZNF821, ZNF827, ZNF830,
ZNF837, ZNF839, ZNF84, ZNF84-DT, ZNF92, ZNFX1, ZNHIT2, ZNHIT3, ZNRD2, ZNRF1, ZNRF2, ZNRF3, ZPR1, ZRANB3, ZSCAN12, ZSCAN16, ZSCAN16-AS1, ZSCAN20, ZSCAN26, ZSCAN29, ZSCAN30, ZSCAN5A, ZSCAN5A-AS1, ZSWIM1, ZSWIM3,
ZUP1, ZWILCH
